developmental and epileptic encephalopathy 21
Homo sapiens, Alliance of Genome Resources disease annotations

A developmental and epileptic encephalopathy characterized by onset in the first months of life by intractable seizures and severely impaired psychomotor development that has material basis in homozygous or compound heterozygous mutation in the NECAP1 gene on chromosome 12p13.

Identifier: DOID:0080443
Synonyms: DEE21; early infantile epileptic encephalopathy 21; EIEE21; NECAP1-RELATED DISORDER
Parent terms: is a early infantile epileptic encephalopathy; is a autosomal recessive disease; is a developmental and epileptic encephalopathy
Evidence codes: IAGP association of genotype and phenotype

Associated genes (1):
- NECAP1 (NECAP endocytosis associated 1): implicated, IAGP
